Organism: Drosophila melanogaster
Source: Alliance of Genome Resources disease annotations
Evidence codes: IEA electronic annotation

Associated genes (1):
- Mcr (Macroglobulin complement-related): implicated via orthology, IEA based on A2M (Hsa)

Further genes annotated to more specific terms (268):
5-HT2B, Ac13E, Ac76E, Acer, Acsl, ACXA, ACXB, ACXD, ACXE, AdoR, alpha-Cat, Ance, Ance-2, Ance-3, Ance-4, Ance-5, arg, Art1, Art3, Art4, Balat, bbg, BNIP3, bsk, by,
cact, CARPA, CARPB, CarT, Cat, CatB, CCAP-R, Ccn, cd, CG10211, CG10226, CG10428, CG10486, CG10587, CG10602, CG11842, CG13950, CG14855, CG14856, CG14857, CG14866, CG15356, CG16727, CG17751, CG17752,
CG18659, CG31751, CG32271, CG32305, CG32354, CG33159, CG34355, CG42269, CG4332, CG45002, CG4630, CG5592, CG6126, CG6231, CG6424, CG7084, CG7342, CG7458, CG7497, CG7560, CG7768, CG8654, CG9701, CG9799, ChAT,
ChT, Cht10, Cht11, Cht2, Cht4, Cht5, Cht7, Cht8, Cht9, clumsy, Cmtr1, cnc, conv, Cortactin, csul, CtsL2, CtsL3, Cyp1, Cyp12a4, Cyp12a5, Cyp12b2, Cyp12c1, Cyp12d1-d, Cyp12d1-p, Cyp12e1,
Cyp18a1, Cyp301a1, Cyp303a1, Cyp49a1, cysu, Dcp-1, Decay, Dh44-R1, Dh44-R2, dnc, dod, Dop1R2, Dpp10, Drice, Egfr, Elp1, ema, ex, Fdh, Fili, Fkbp59, FucT6, fw, Gclc, glob1,
GluRIIB, GluRIIE, Grik, grn, GstO1, GstO2, GstO3, GstS1, GstT1, GstT2, GstT3, GstT4, H2.0, HDAC1, Hdc, Hmgcr, Hml, Ho, Hr3, Hr96, Hsc70-1, Hsp110, Idgf1, Idgf2, Idgf3,
Idgf4, Idgf5, Idgf6, Irp-1A, Irp-1B, Itpr, Jheh1, Jheh2, Jheh3, Jra, Keap1, Klp64D, knk, Ku80, lectin-21Cb, lectin-24A, lectin-46Cb, loh, LRP1, ltl, mAChR-A, Mdr49, Mdr50, Mdr65, Med,
Meltrin, Mkk4, MRP, Muc11A, Muc12Ea, mus81, mys, nAChRalpha1, nAChRalpha2, nAChRalpha3, nAChRalpha4, nAChRalpha5, nAChRalpha6, nAChRalpha7, nAChRbeta1, nAChRbeta2, nan, nec, Nmdar2, Nos, Octbeta1R, Octbeta2R, Octbeta3R, Orct, Orct2,
ORMDL, Parp1, PGAP3, phtm, Pldn, pll, Polr2A, Pvf1, Pvr, Pxd, Pxt, Rep, Rho1, Rtel1, run, RunxA, RunxB, Sap-r, se, Sema2a, SerT, shg, shn, SLC22A, smo,
Sod2, Sox102F, sphe, Spn27A, Spn28B, Spn28Da, Spn28Db, Spn28Dc, Spn28F, Spn31A, Spn38F, Spn42Da, Spn42Dd, Spn43Aa, Spn43Ab, Spn47C, Spn53F, Spn55B, Spn75F, Spn88Ea, Spn88Eb, spo, spok, sr, Src42A,
srl, Stat92E, Stip1, tau, Tehao, tfc, Timp, TkR86C, TkR99D, tkv, Tl, Tmem18, Toll-4, Toll-9, Tollo, TrpA1, VAChT, wit

Disease: obstructive lung disease
A lung disease that is characterized by narrowing of pulmonary airways.
Identifier: DOID:2320
Synonyms: obstructive lung diseases; obstructive pulmonary disease; obstructive pulmonary diseases; respiratory airway obstruction
Parent terms: is a lung disease
Child terms with annotated genes: asthma (191); chronic obstructive pulmonary disease (167)
